# dUTP catabolic process

Organism: Arabidopsis thaliana
Source: Gene Ontology annotations
Aspect: biological process
Evidence codes: IBA biological aspect of ancestor; IEA electronic annotation

The chemical reactions and pathways resulting in the breakdown of dUTP, deoxyuridine (5'-)triphosphate.

Genes annotated directly (1):
- DUT1 (DUTP-PYROPHOSPHATASE-LIKE 1): involved in, IEA; IBA

Identifier: GO:0046081
Synonyms: dUTP breakdown; dUTP catabolism; dUTP degradation
Parent terms: is a deoxyribonucleoside triphosphate catabolic process; is a pyrimidine deoxyribonucleoside triphosphate catabolic process; is a pyrimidine deoxyribonucleotide catabolic process; is a dUTP metabolic process
